# glutathione transmembrane transporter activity

Organism: Mus musculus
Source: Gene Ontology annotations
Aspect: molecular function
Evidence codes: IBA biological aspect of ancestor; IEA electronic annotation; IMP mutant phenotype; ISO sequence orthology; ISS sequence or structural similarity

Enables the transfer of glutathione, the tripeptide glutamylcysteinylglycine, from one side of a membrane to the other.

Genes annotated directly (7):
- Slc13a3 (solute carrier family 13 (sodium-dependent dicarboxylate transporter), member 3): enables, IEA; ISO
- Abcc1 (ATP-binding cassette, sub-family C member 1): enables, IMP (occurs in astrocyte; part of xenobiotic transport) PMID:26200696; IBA; ISO; IEA
- Slc25a40 (solute carrier family 25, member 40): enables, ISS; IEA; ISO
- Slc25a39 (solute carrier family 25, member 39): enables, IEA; ISO
- Abcc5 (ATP-binding cassette, sub-family C member 5): enables, IEA; ISO
- Gja1 (gap junction protein, alpha 1): enables, IMP (occurs in astrocyte; part of xenobiotic transport) PMID:26200696
- Abcc4 (ATP-binding cassette, sub-family C member 4): enables, ISS; IEA; ISO

Identifier: GO:0034634
Parent terms: is a tripeptide transmembrane transporter activity; is a modified amino acid transmembrane transporter activity; is a sulfur compound transmembrane transporter activity
